Organism: Mus musculus
Source: miEAA, GO Annotations indirect mature

microRNAs (268):
mmu-miR-669f-3p, mmu-miR-194-5p, mmu-miR-323-3p, mmu-miR-101a-3p, mmu-miR-3105-3p, mmu-miR-759, mmu-miR-381-3p, mmu-miR-758-3p, mmu-miR-667-3p, mmu-miR-338-5p, mmu-miR-10a-5p, mmu-miR-3065-5p, mmu-miR-30c-1-3p, mmu-miR-3090-3p, mmu-miR-144-3p, mmu-miR-212-3p, mmu-miR-466q, mmu-miR-345-3p, mmu-miR-704, mmu-miR-466i-3p, mmu-miR-465b-5p, mmu-miR-291a-3p, mmu-miR-1897-5p, mmu-miR-30a-3p, mmu-miR-410-3p,
mmu-miR-126a-5p, mmu-miR-764-3p, mmu-miR-26a-5p, mmu-miR-146a-5p, mmu-miR-1192, mmu-miR-150-5p, mmu-miR-465c-5p, mmu-miR-466p-5p, mmu-miR-3062-5p, mmu-miR-3474, mmu-miR-126a-3p, mmu-miR-1906, mmu-miR-3098-3p, mmu-miR-3075-5p, mmu-miR-466n-3p, mmu-miR-19a-3p, mmu-miR-222-3p, mmu-miR-3082-5p, mmu-miR-1194, mmu-miR-693-3p, mmu-miR-34b-5p, mmu-miR-1298-5p, mmu-miR-7a-5p, mmu-miR-433-3p, mmu-miR-301b-3p,
mmu-miR-5127, mmu-miR-3064-5p, mmu-miR-449c-5p, mmu-miR-221-3p, mmu-miR-665-3p, mmu-miR-297c-5p, mmu-miR-335-3p, mmu-miR-133a-3p, mmu-miR-1843a-5p, mmu-miR-1224-5p, mmu-miR-5124a, mmu-miR-3076-5p, mmu-miR-743b-3p, mmu-miR-466a-5p, mmu-miR-703, mmu-miR-1843b-5p, mmu-miR-374c-5p, mmu-miR-760-3p, mmu-miR-495-3p, mmu-miR-664-3p, mmu-miR-7b-5p, mmu-let-7a-5p, mmu-miR-804, mmu-miR-362-3p, mmu-miR-5110,
mmu-miR-106b-5p, mmu-miR-467f, mmu-miR-382-5p, mmu-miR-7018-3p, mmu-miR-124-5p, mmu-miR-369-3p, mmu-miR-3059-5p, mmu-miR-3964, mmu-miR-466c-3p, mmu-miR-203-3p, mmu-miR-185-5p, mmu-miR-298-5p, mmu-miR-190a-5p, mmu-miR-544-3p, mmu-miR-1981-5p, mmu-miR-199a-5p, mmu-miR-196b-5p, mmu-miR-212-5p, mmu-miR-1941-5p, mmu-miR-654-3p, mmu-miR-1958, mmu-miR-140-5p, mmu-miR-706, mmu-miR-29b-3p, mmu-miR-134-5p,
mmu-miR-295-3p, mmu-miR-344-3p, mmu-miR-146b-5p, mmu-miR-329-3p, mmu-miR-9-5p, mmu-miR-204-5p, mmu-miR-875-5p, mmu-miR-125b-2-3p, mmu-miR-101b-3p, mmu-miR-1969, mmu-miR-489-3p, mmu-miR-192-5p, mmu-miR-1a-3p, mmu-miR-297a-5p, mmu-miR-710, mmu-miR-128-3p, mmu-miR-466p-3p, mmu-miR-34c-5p, mmu-miR-539-5p, mmu-miR-195a-5p, mmu-miR-466k, mmu-miR-30d-5p, mmu-miR-466h-3p, mmu-miR-16-5p, mmu-miR-876-5p,
mmu-miR-10b-5p, mmu-miR-363-5p, mmu-miR-5125, mmu-miR-717, mmu-miR-466d-3p, mmu-miR-34a-5p, mmu-miR-344e-3p, mmu-miR-335-5p, mmu-miR-590-3p, mmu-miR-30a-5p, mmu-let-7b-5p, mmu-miR-449a-5p, mmu-miR-29a-3p, mmu-miR-449b, mmu-miR-375-3p, mmu-miR-429-3p, mmu-miR-340-5p, mmu-miR-92a-3p, mmu-miR-1941-3p, mmu-miR-1946b, mmu-miR-5134-5p, mmu-miR-210-3p, mmu-miR-29c-3p, mmu-miR-324-3p, mmu-miR-342-3p,
mmu-miR-466l-3p, mmu-miR-294-3p, mmu-miR-7023-3p, mmu-miR-206-3p, mmu-miR-155-5p, mmu-miR-297b-3p, mmu-miR-297b-5p, mmu-miR-384-3p, mmu-miR-17-5p, mmu-miR-122-5p, mmu-miR-503-5p, mmu-miR-339-5p, mmu-miR-322-5p, mmu-miR-466m-3p, mmu-miR-743a-3p, mmu-miR-466a-3p, mmu-miR-466e-5p, mmu-miR-3085-3p, mmu-miR-3102-3p, mmu-miR-1946a, mmu-miR-466e-3p, mmu-miR-1b-5p, mmu-miR-1904, mmu-miR-21a-3p, mmu-miR-30b-3p,
mmu-miR-362-5p, mmu-miR-129-2-3p, mmu-miR-466o-3p, mmu-miR-3084-3p, mmu-miR-7a-1-3p, mmu-miR-199b-3p, mmu-miR-539-3p, mmu-miR-690, mmu-miR-541-5p, mmu-miR-196a-5p, mmu-miR-882, mmu-miR-5136, mmu-miR-30c-5p, mmu-miR-129-5p, mmu-miR-1896, mmu-miR-1907, mmu-miR-466b-3p, mmu-miR-3473a, mmu-miR-302d-3p, mmu-miR-139-5p, mmu-miR-501-3p, mmu-miR-15a-5p, mmu-miR-384-5p, mmu-miR-494-3p, mmu-miR-466f-3p,
mmu-miR-202-5p, mmu-miR-466i-5p, mmu-miR-1949, mmu-miR-103-3p, mmu-miR-186-5p, mmu-miR-568, mmu-miR-320-3p, mmu-miR-223-3p, mmu-miR-199a-3p, mmu-miR-3110-5p, mmu-miR-878-5p, mmu-miR-511-3p, mmu-miR-500-3p, mmu-miR-5135, mmu-miR-215-5p, mmu-miR-30b-5p, mmu-miR-3108-5p, mmu-miR-3071-5p, mmu-miR-465a-5p, mmu-miR-1199-5p, mmu-miR-1971, mmu-miR-149-5p, mmu-miR-3106-5p, mmu-miR-467g, mmu-miR-3079-5p,
mmu-miR-31-5p, mmu-miR-425-5p, mmu-miR-692, mmu-miR-466d-5p, mmu-miR-709, mmu-miR-136-5p, mmu-miR-1839-3p, mmu-miR-466l-5p, mmu-miR-3089-5p, mmu-miR-3088-3p, mmu-miR-3072-3p, mmu-miR-105, mmu-miR-302a-3p, mmu-miR-24-3p, mmu-miR-7a-2-3p, mmu-miR-15b-5p, mmu-miR-107-3p, mmu-miR-101c, mmu-miR-124-3p, mmu-miR-338-3p, mmu-miR-344c-3p, mmu-miR-877-5p, mmu-miR-1198-5p, mmu-miR-19b-3p, mmu-miR-7068-3p,
mmu-miR-129-1-3p, mmu-miR-1187, mmu-miR-30e-5p, mmu-miR-669m-3p, mmu-miR-497a-5p, mmu-miR-132-3p, mmu-miR-3057-3p, mmu-miR-181a-5p, mmu-miR-1195, mmu-miR-1188-5p, mmu-miR-669c-3p, mmu-miR-1894-3p, mmu-miR-3473c, mmu-miR-302b-3p, mmu-miR-344d-3p, mmu-miR-22-3p, mmu-miR-377-3p, mmu-miR-546

microRNA set: molecular adaptor activity (GO:0060090)
